Organism: Dictyostelium discoideum
Source: Gene Ontology annotations
Aspect: biological process
Evidence codes: IBA biological aspect of ancestor; IEA electronic annotation; IMP mutant phenotype

Genes annotated directly (9):
- DDB_G0280249 (hypothetical protein): acts upstream of or within, IMP PMID:26298292 | involved in, IEA; IBA
- DDB_G0282851 (hypothetical protein): involved in, IMP PMID:29690637
- DDB_G0284167 (RNA recognition motif-containing protein RRM): acts upstream of or within, IMP PMID:27569394; IMP PMID:41332277
- DDB_G0284219 (hypothetical protein): acts upstream of or within, IMP PMID:26298292 | involved in, IEA; IBA
- dicA (cytoplasmic dynein intermediate chain): acts upstream of or within, IMP PMID:10601339
- dnmA (DNA -methyltransferase): acts upstream of or within, IMP PMID:40611661
- fttB (hypothetical protein): acts upstream of or within, IMP PMID:20951045
- kif8 (WD40 repeat-containing protein): acts upstream of or within, IMP PMID:31067156
- mtaA (XMAP215 family protein): involved in, IMP PMID:15186508

Genes annotated directly: involved in, IBA (18):
- calA (hypothetical protein)
- calB (calmodulin-like protein)
- cenA (hypothetical protein)
- cenB (hypothetical protein)
- DDB_G0278903 (hypothetical protein)
- DDB_G0281889 (hypothetical protein)
- DDB_G0285265 (calcium-binding EF-hand domain-containing protein)
- DDB_G0289563 (calcium-binding EF-hand domain-containing protein)
- DDB_G0289701 (WD40-like domain-containing protein)
- DDB_G0291810 (hypothetical protein)
- DDB_G0293308 (hypothetical protein)
- dync1li1 (dynein light intermediate chain)
- mlcD (hypothetical protein)
- tbcC (tubulin folding cofactor C)
- tbcD (tubulin folding cofactor D)
- tbcE (tubulin binding cofactor E)
- tubA (alpha tubulin)
- tubB (beta tubulin)

Genes annotated directly: involved in, IEA (5):
clasp, DDB_G0280205, DDB_G0287165, spc97, spc98

Further genes annotated to more specific terms (42):
- aurK (Aurora family protein kinase)
- DDB_G0268334 (hypothetical protein)
- DDB_G0275495 (centrosomal protein 91 kDa)
- DDB_G0276779 (WD40 repeat-containing protein)
- DDB_G0276805 (hypothetical protein)
- DDB_G0278809 (centrosomal protein 148 kDa)
- DDB_G0279655 (hypothetical protein)
- DDB_G0282215 (AAA ATPase domain-containing protein)
- DDB_G0282241 (hypothetical protein)
- DDB_G0283111 (centrosomal protein 75 kDa)
- DDB_G0285313 (hypothetical protein)
- DDB_G0289429 (hypothetical protein)
- DDB_G0290509 (centrosomal protein 55 kDa)
- DDB_G0292142 (centrosomal protein 39 kDa)
- DDB_G0293498 (UBX domain-containing protein)
- dhcA (cytoplasmic dynein heavy chain)
- dynF (dynactin subunit p27)
- eb1 (microtubule-associated protein EB1)
- gapA (IQGAP-related protein)
- gskA (GSK family protein kinase)
- hook (hook family protein)
- icpA (inner centromere protein, ARK binding region family protein)
- kif10 (kinesin family member 10)
- kif13 (kinesin family member 13)
- kif2 (kinesin family member 2)
- kif4 (kinesin family member 4)
- kif6 (SAM domain-containing protein)
- kif9 (kinesin family member 9)
- lis1 (WD40 repeat-containing protein)
- myoC (class I myosin)
- ndrC (NDR family protein kinase)
- nek2 (NEK family protein kinase)
- nudE (Lis-interacting protein)
- plk (polo family protein kinase)
- ppp2r4 (phosphotyrosyl phosphatase activator)
- pppA (protein phosphatase 2A scaffold subunit)
- rapA (Ras GTPase)
- scrA (hypothetical protein)
- sun1 (SUN domain-containing protein 1)
- tacc1 (transforming acidic coiled-coil-containing protein)
- tbcB (tubulin folding cofactor B)
- tubC (gamma tubulin)

GO term: microtubule cytoskeleton organization
A process that is carried out at the cellular level which results in the assembly, arrangement of constituent parts, or disassembly of cytoskeletal structures comprising microtubules and their associated proteins.
Identifier: GO:0000226
Synonyms: microtubule cytoskeleton organisation
Parent terms: is a cytoskeleton organization; is a microtubule-based process
Child terms with annotated genes: microtubule bundle formation (1); microtubule nucleation (6); spindle organization (32); establishment or maintenance of microtubule cytoskeleton polarity (2); microtubule organizing center organization (15); microtubule polymerization or depolymerization (11); cytoplasmic microtubule organization (10); microtubule severing (2); establishment of spindle localization (3); microtubule cytoskeleton organization involved in mitosis (29)
